Organism: Danio rerio
Source: Alliance of Genome Resources disease annotations
Evidence codes: IEA electronic annotation

Associated genes (1):
- fig4a (FIG4 phosphoinositide 5-phosphatase a): implicated via orthology, IEA based on FIG4 (Hsa), FIG4 (Sce)

Disease: bilateral parasagittal parieto-occipital polymicrogyria
A polymicrogyria that is characterized by bilateral malformation of cortical development, centered around the parasagittal and mesial aspects of the parietooccipital cortex and that has material basis in homozygous mutation in the FIG4 gene on chromosome 6q21.
Identifier: DOID:0080923
Synonyms: BTOP; Polymicrogyria, Bilateral Occipital; POLYMICROGYRIA, BILATERAL TEMPOROOCCIPITAL
Parent terms: is a autosomal recessive disease; is a polymicrogyria
